Gene list: NFKB UP ALL OCILY3 LY10
Species: Homo sapiens
Database: SignatureDB (Staudt laboratory)

Genes (67):
AHR, BATF, BCL2A1, BCL2L1, BIRC3, TRMT13, CCL22, CCL3, CCL4, CCND2, CCR7, CD40, CD44, CD83, CNTRL, CFLAR, CXCL10, CXCL13, CXCL9, DUSP2, EBI3, ELL2, RIPOR2, FKBP15, GADD45B, GPR183, HEATR1, ICAM1, ID2, IL10, IL12B, IL6, INSIG1, IRF1, IRF4, JUNB, LITAF, LOC154761, LOC283663, LTA, LYN, MARCKS, MIR155HG, MMP7, MX1, NAMPT, NCF2, NUCLEOLIN, NFKB1, NFKB2, NFKBIA, NFKBIE, PIM1, PLEK, RASGRP1, RELB, RGS1, SAMD9L, SELL, SMARCA2, SOCS2, STAT1, TNF, TNFAIP3, TRAF1, ZFP36L1, ZNF335
